Organism: Homo sapiens
Source: DSigDB
Evidence: ChEMBL activity

Targets (2):
- DRD1 (dopamine receptor D1): Potency 10000.0 nM
- EHMT2 (euchromatic histone lysine methyltransferase 2): Potency 15848.9 nM

Compound: MK 912
